fructose-bisphosphate aldolase activity
Danio rerio, Gene Ontology annotations

Catalysis of the reaction: beta-D-fructose 1,6-bisphosphate = D-glyceraldehyde 3-phosphate + dihydroxyacetone phosphate.

Identifier: GO:0004332
Parent terms: is a aldehyde-lyase activity
Aspect: molecular function
Evidence codes: IBA biological aspect of ancestor; IEA electronic annotation; ISS sequence or structural similarity

Genes annotated directly (3):
- aldob (aldolase, fructose-bisphosphate B): enables, IEA; ISS; IBA
- aldoca (aldolase, fructose-bisphosphate C, a): enables, IEA; ISS; IBA
- aldocb (aldolase, fructose-bisphosphate C, b): enables, IEA; ISS; IBA
